# germinal center B cell differentiation

Organism: Canis lupus familiaris
Source: Gene Ontology annotations
Aspect: biological process
Evidence codes: IEA electronic annotation; ISS sequence or structural similarity

The process in which a B cell in the spleen acquires the specialized features of a germinal center B cell. Germinal center B cells are rapidly cycling B cells which have downregulated IgD expression and exhibit high levels of binding by peanut agglutinin (PNA).

Genes annotated directly (2):
- IL21 (interleukin 21): involved in, ISS; IEA
- SPI1 (Spi-1 proto-oncogene): involved in, IEA

Identifier: GO:0002314
Synonyms: germinal center B lymphocyte differentiation; germinal center B-cell differentiation; germinal center B-lymphocyte differentiation
Parent terms: is a mature B cell differentiation involved in immune response
